Organism: Aspergillus nidulans FGSC A4
Source: Gene Ontology annotations
Aspect: molecular function
Evidence codes: IEA electronic annotation

Genes annotated directly: enables, IEA (4):
ANIA_00556, ANIA_05680, rex4, ANIA_05001

Further genes annotated to more specific terms (16):
ANIA_03657, ANIA_00040, ANIA_07298, ANIA_01508, ssdA, pol2, ccr4, ANIA_07628, ANIA_09151, ANIA_10348, ANIA_04964, ANIA_07325, pan2, ANIA_04425, ANIA_08055, ANIA_04736

GO term: 3'-5' exonuclease activity
Catalysis of the hydrolysis of ester linkages within nucleic acids by removing nucleotide residues from the 3' end.
Identifier: GO:0008408
Synonyms: 3'-5'-exonuclease activity
Parent terms: is a exonuclease activity
Child terms with annotated genes: 3'-5'-RNA exonuclease activity (11); 3'-5'-DNA exonuclease activity (7)
